# PAR bZIP family

Organism: Homo sapiens
Source: HGNC gene groups

PARbZip proteins represent a subfamily of circadian transcription factors belonging to the bZip family. They are transcriptionally controlled by the circadian molecular oscillator and are suspected to accomplish output functions of the clock. In turn, PARbZip proteins control expression of genes coding for enzymes involved in metabolism, but also expression of transcription factors which control the expression of these enzymes. References: PMID:26656780, PMID:15175240, PMID:17852034.

Members (3):
- TEF (TEF transcription factor, PAR bZIP family member)
- DBP (D-box binding PAR bZIP transcription factor)
- HLF (HLF transcription factor, PAR bZIP family member)

Identifier: HGNC group 1248
Parent terms: subgroup of Basic leucine zipper proteins
